Disease: nephronophthisis 20
Species: Homo sapiens
Database: Rat Genome Database disease ontology annotations
Description: A nephronophthisis that has material basis in homozygous or compound heterozygous mutation in the MAPKBP1 gene on chromosome 15q15.
Identifier: DOID:0111127
Synonyms: MAPKBP1-RELATED CONDITION; NPHP20
Parent terms: is a nephronophthisis
Evidence codes: IAGP association of genotype and phenotype

Genes annotated directly (1):
- MAPKBP1 (mitogen-activated protein kinase binding protein 1): IAGP from ClinVar; IAGP from OMIM; IAGP from ClinVar PMID:25741868; 1 more
